Plasmodium Cysteine protease falcipain-2 (Malaria CPF2)
Therapeutic Target Database, literature-reported target

Gene: Malaria CPF2
Synonyms: Falcipain 2; Cysteine proteinase falcipain 2a
Class: Protease
EC number: EC 3.4.22.-
Function: A papain family cysteine protease and important hemoglobinase of erythrocytic Plasmodium falciparum parasites.

Drugs by highest clinical status
Terminated: Pepstatin (inhibitor)
Investigative: FITC-LMNNAEHINQFYMFI (inhibitor); Vinylsulphones (binder); Leupeptin (inhibitor)
